# Abnormality of the retinal vasculature

Organism: Homo sapiens
Source: Enrichr library DisGeNET
Set type: genes associated with a disease
Resource: https://www.disgenet.org

Genes (84):
SLC7A14 ETHE1 PMPCA VHL REEP6 FRG1 USH2A PRPF8 ROM1 RPE65 CNGB1 ARL2BP TOPORS IMPDH1 BEST1 TREX1 PRPF3 PDE6B AHI1 NRL RLBP1 PRPF6 EYS DHDDS HGSNAT
SCAPER RHO SMCHD1 CRX AGBL5 NR2E3 ARHGEF18 ZNF513 CNGA1 KIZ FSCN2 CFAP418 CLCNKB ZNF408 RPGR PCARE PRPH2 LRAT IMPG2 RP9 OFD1 SPATA7 PROM1 RP1 DUX4
NEK2 PRPF4 CA4 PRCD KLHL7 RGR TULP1 TUB IDH3B NDP PDE6G CDHR1 GUCA1B TTC8 IFT172 CRB1 FAM161A CERKL MERTK SAG IFT140 RBP3 SNRNP200 BBS2 PRPF31
SEMA4A ARL6 POMGNT1 CLRN1 RP2 ABCA4 PDE6A MAK RDH12
